Gene set: PMC8407540-pmed.1003741.s005.docx-0-SMAD4 SMAD4
Species: Homo sapiens
Database: Enrichr library Rummagene transcription factors
Study: PMC8407540
Set type: gene sets mined from supplementary tables of open-access papers
Resource: https://rummagene.com/

Genes (14):
BRAF, PPP2R1A, TP53, CTNNB1, AKT1, ERBB3, APC, RNF43, HRAS, PIK3CA, KRAS, POLE, NRAS, FBXW7
